Organism: Homo sapiens
Source: DSigDB
Evidence: text mining of abstracts

Genes named with it (6):
- DNER (delta/notch like EGF repeat containing): PMID 20334967, 21543084, 21780712, 20554164, 24076479, 21600587
- TBX1 (T-box transcription factor 1): PMID 21291221, 23838433, 20674167, 19737810, 22153853, 23447947
- CYLD (CYLD lysine 63 deubiquitinase): PMID 23198819, 21674015, 23131638, 22116066, 24552402, 23932082
- CFB (complement factor B): PMID 24569124, 24810708, 23628201, 24784630, 23406325, 23484540
- KRT10 (keratin 10): PMID 23089391, 24252369, 20042286, 21669073, 23400041, 24730576
- ALB (albumin): PMID 20817254, 24679795, 22545592, 20088648, 20595903

Compound: Bentoquatam
